metanephric glomerulus vasculature development
Homo sapiens, miEAA, miRPathDB GO Biological process mature

microRNAs (5):
- hsa-miR-143-3p
- hsa-miR-181a-5p
- hsa-miR-29b-3p
- hsa-miR-34c-5p
- hsa-miR-9-5p
